Compound: METYROSINE
Species: Homo sapiens
Database: DGIdb

Targets (12):
- TH (tyrosine hydroxylase): inhibitor; ChEMBL, GuideToPharmacology, PharmGKB, TEND, TTD, TdgClinicalTrial
- IL2 (interleukin 2): NCI
- CYP2C9 (cytochrome P450 family 2 subfamily C member 9): DTC
- SLC6A3 (solute carrier family 6 member 3): NCI
- BDNF (brain derived neurotrophic factor): NCI
- CYP3A4 (cytochrome P450 family 3 subfamily A member 4): DTC
- RECQL (RecQ like helicase): DTC
- CYP2D6 (cytochrome P450 family 2 subfamily D member 6 (gene/pseudogene)): DTC
- IFNA1 (interferon alpha 1): NCI
- UCP1 (uncoupling protein 1): NCI
- CYP1A2 (cytochrome P450 family 1 subfamily A member 2): DTC
- CYP2C19 (cytochrome P450 family 2 subfamily C member 19): DTC
